Gene list: Sudden Arrhythmia Death Syndrome
Species: Homo sapiens
Database: Enrichr library Rare Diseases GeneRIF ARCHS4 Predictions
Set type: genes associated with a disease
Resource: https://www.ncbi.nlm.nih.gov/gene/about-generif

Genes (200):
ABLIM1 ABLIM2 AC013461.1 ACO2 ACTN2 ADAM11 ADCY5 ADPRHL1 ADSS1 AKAP6 ALPK3 APOBEC2 ASB10 ASB11 ASB2 ATP1A2 ATP1A3 ATP2A2 ATP2B2 C10orf71 CACNA1C CADM3 CAMK2A CAMK2B CAND2
CAP2 CASQ2 CH17-472G23.4 CHN1 CKM CKMT2 CLCN4 CLIC5 CMYA5 COBL CORO6 COX6A2 CPLX2 CSRP3 CTNNA3 DCAF6 DES DHRS7C DIRAS1 DIRAS2 DLG4 DNAJC6 DNM1 DUSP3 ENO3
FABP3 FAIM2 FBXO40 FHL1 FHOD3 FITM1 FXYD1 FYCO1 GNAO1 GOT1 GPD1L GRIN1 HHATL HRC HSPB6 HSPB7 HSPB8 IDS JPH2 KCNA2 KCNJ12 KCNJ4 KCNJ9 KCNT1 KIF1B
KIF1C KIF5A KLHL31 KLHL38 LDB3 LDHD LMOD2 LRRC14B LRRC2 LRRC39 LYNX1 MAOB MAP1A MAP4 MAPRE3 MB MFN2 MLIP MTURN MYBPC3 MYH7 MYL3 MYLK3 MYO18A MYO18B
MYOM1 MYOM2 MYOM3 MYOZ2 MYPN MYZAP NAPB NCDN NDRG2 NDRG4 NEBL NPY6RP NRAP OBSCN OGDH PACSIN1 PDE4DIP PDLIM3 PDLIM5 PEBP4 PERM1 PFKM PGAM2 PHYHIP PLN
PLPP7 POPDC1 POPDC2 PPFIA4 PPP1R12B PPP1R3A PPP1R3C PPP2R2C PRKACA PTP4A3 PYGM RBFOX1 RBM24 RCAN2 RPL3L RYR2 S100A1 SCN1B SCN2B SCN5A SEMA6C SEPTIN5 SGCA SGCG SHISA4
SLC12A5 SLC17A7 SLC25A23 SLC25A4 SLC41A1 SLC4A3 SLC6A17 SMCO1 SMPX SMTNL2 SMYD1 SNAP25 SNAP91 SNTA1 SORBS1 SORBS2 SPEG SPHKAP SPTBN4 SRL STX1B STYXL2 SV2B SVIL SYN1
SYN2 SYNM SYNPO SYNPO2L SYP TACC2 TCAP TECRL TEF THRA TMEM38A TMOD1 TNNC1 TNNT2 TOM1L2 TPPP TRDN TRIM54 TTN TXLNB UNC45B VSNL1 XIRP1 XIRP2 ZBTB47
